# AOAH-IT1

Organism: Homo sapiens
Source: Enrichr library lncHUB lncRNA Co-Expression
Set type: genes whose expression correlates most with the named gene across public RNA-seq samples
Resource: https://amp.pharm.mssm.edu/lnchub/

Genes (100):
- ADGRE1 (adhesion G protein-coupled receptor E1)
- ADGRE2 (adhesion G protein-coupled receptor E2)
- ADGRE3 (adhesion G protein-coupled receptor E3)
- AGO4 (argonaute RISC component 4)
- ANKRD44 (ankyrin repeat domain 44)
- AOAH (acyloxyacyl hydrolase)
- APAF1 (apoptotic peptidase activating factor 1)
- ARRDC5 (arrestin domain containing 5)
- ATG16L2 (autophagy related 16 like 2)
- ATP8B4 (ATPase phospholipid transporting 8B4 (putative))
- BAZ2B (bromodomain adjacent to zinc finger domain 2B)
- BIN2 (bridging integrator 2)
- BTBD18 (BTB domain containing 18)
- C11orf65 (chromosome 11 open reading frame 65)
- C9orf72 (C9orf72-SMCR8 complex subunit)
- CCDC200 (coiled-coil domain containing 200)
- CCR2 (C-C motif chemokine receptor 2)
- CD300E (CD300e molecule)
- CD300LB (CD300 molecule like family member b)
- CD33 (CD33 molecule)
- CFP (complement factor properdin)
- CLEC12A (C-type lectin domain family 12 member A)
- CLEC12B (C-type lectin domain family 12 member B)
- CNTRL (centriolin)
- CR1 (complement C3b/C4b receptor 1 (Knops blood group))
- CYBB (cytochrome b-245 beta chain)
- DMXL2 (Dmx like 2)
- DOCK2 (dedicator of cytokinesis 2)
- DOCK8 (dedicator of cytokinesis 8)
- EBLN2 (endogenous Bornavirus like nucleoprotein 2)
- EVI2B (ecotropic viral integration site 2B)
- FCAR (Fc alpha receptor)
- FCN1 (ficolin 1)
- FGR (FGR proto-oncogene, Src family tyrosine kinase)
- FYB1 (FYN binding protein 1)
- GAB3 (GRB2 associated binding protein 3)
- GAPT (GRB2 binding adaptor protein, transmembrane)
- GCNT7 (glucosaminyl (N-acetyl) transferase family member 7)
- GPR141 (G protein-coupled receptor 141)
- IL17RA (interleukin 17 receptor A)
- IRAK3 (interleukin 1 receptor associated kinase 3)
- ITGAL (integrin subunit alpha L)
- LILRA1 (leukocyte immunoglobulin like receptor A1)
- LILRA6 (leukocyte immunoglobulin like receptor A6)
- LILRB2 (leukocyte immunoglobulin like receptor B2)
- LILRB3 (leukocyte immunoglobulin like receptor B3)
- LYST (lysosomal trafficking regulator)
- MARCHF1 (membrane associated ring-CH-type finger 1)
- MEFV (MEFV innate immunity regulator, pyrin)
- MIS18BP1 (MIS18 binding protein 1)
- MNDA (myeloid cell nuclear differentiation antigen)
- MPEG1 (macrophage expressed 1)
- MS4A4E (membrane spanning 4-domains A4E)
- MYO1F (myosin IF)
- NAIP (NLR family apoptosis inhibitory protein)
- NBPF19 (NBPF member 19)
- NCF2 (neutrophil cytosolic factor 2)
- NCKAP1L (NCK associated protein 1 like)
- NFAM1 (NFAT activating protein with ITAM motif 1)
- NLRC4 (NLR family CARD domain containing 4)
- NLRP12 (NLR family pyrin domain containing 12)
- NLRP3 (NLR family pyrin domain containing 3)
- NPIPB9 (nuclear pore complex interacting protein family member B9)
- NUTM2G (NUT family member 2G)
- OR52K1 (olfactory receptor family 52 subfamily K member 1)
- OR52K2 (olfactory receptor family 52 subfamily K member 2)
- PEAK3 (PEAK family member 3)
- PIK3CG (phosphatidylinositol-4,5-bisphosphate 3-kinase catalytic subunit gamma)
- POU2F2 (POU class 2 homeobox 2)
- POU5F2 (POU domain class 5, transcription factor 2)
- PTPRC (protein tyrosine phosphatase receptor type C)
- RASGRP4 (RAS guanyl releasing protein 4)
- RGS18 (regulator of G protein signaling 18)
- RIPOR2 (RHO family interacting cell polarization regulator 2)
- RPA4 (replication protein A4)
- RXFP2 (relaxin family peptide receptor 2)
- SIGLEC9 (sialic acid binding Ig like lectin 9)
- SIRPB1 (signal regulatory protein beta 1)
- SIRPB2 (signal regulatory protein beta 2)
- SIRPD (signal regulatory protein delta)
- SPDYE1 (speedy/RINGO cell cycle regulator family member E1)
- SPDYE16 (speedy/RINGO cell cycle regulator family member E16)
- SPDYE2 (speedy/RINGO cell cycle regulator family member E2)
- SPDYE21 (speedy/RINGO cell cycle regulator family member E21)
- SPDYE2B (speedy/RINGO cell cycle regulator family member E2B)
- SPDYE5 (speedy/RINGO cell cycle regulator family member E5)
- SPDYE6 (speedy/RINGO cell cycle regulator family member E6)
- SSH2 (slingshot protein phosphatase 2)
- TAS2R41 (taste 2 receptor member 41)
- TAS2R43 (taste 2 receptor member 43)
- TAS2R46 (taste 2 receptor member 46)
- TAS2R60 (taste 2 receptor member 60)
- TET2 (tet methylcytosine dioxygenase 2)
- TLR8 (toll like receptor 8)
- TMEM170B (transmembrane protein 170B)
- TMEM71 (transmembrane protein 71)
- TSPAN16 (tetraspanin 16)
- USP15 (ubiquitin specific peptidase 15)
- WDFY2 (WD repeat and FYVE domain containing 2)
- ZEB2 (zinc finger E-box binding homeobox 2)
